microRNA set: RNA polymerase III complex (GO:0005666)
Species: Homo sapiens
Database: miEAA, GO Annotations indirect mature

microRNAs (519):
hsa-miR-4274, hsa-miR-5693, hsa-miR-4779, hsa-miR-130b-5p, hsa-miR-1321, hsa-miR-30c-2-3p, hsa-miR-1233-5p, hsa-miR-3156-3p, hsa-miR-519d-5p, hsa-miR-4495, hsa-miR-6077, hsa-miR-7111-3p, hsa-miR-15a-5p, hsa-miR-6791-5p, hsa-miR-6506-5p, hsa-miR-5692a, hsa-miR-544b, hsa-miR-6861-5p, hsa-miR-6799-5p, hsa-miR-372-3p, hsa-miR-4302, hsa-miR-6132, hsa-miR-4537, hsa-miR-4456, hsa-miR-4266,
hsa-miR-4482-3p, hsa-miR-8057, hsa-miR-548s, hsa-miR-296-3p, hsa-miR-3183, hsa-miR-6860, hsa-miR-548ax, hsa-miR-6722-3p, hsa-miR-1247-3p, hsa-miR-8071, hsa-miR-4756-3p, hsa-miR-6799-3p, hsa-miR-138-5p, hsa-miR-6881-3p, hsa-miR-324-5p, hsa-miR-580-3p, hsa-miR-541-3p, hsa-miR-6774-5p, hsa-let-7c-5p, hsa-miR-4775, hsa-miR-4652-5p, hsa-miR-6754-3p, hsa-miR-6778-5p, hsa-miR-3689b-3p, hsa-miR-6810-5p,
hsa-miR-4657, hsa-let-7b-5p, hsa-miR-423-3p, hsa-miR-676-3p, hsa-miR-3974, hsa-miR-1301-3p, hsa-miR-2682-5p, hsa-miR-6820-3p, hsa-miR-4763-5p, hsa-miR-6878-5p, hsa-miR-548k, hsa-miR-3128, hsa-miR-4312, hsa-miR-500b-5p, hsa-miR-3187-5p, hsa-miR-4487, hsa-miR-1285-3p, hsa-miR-1249-5p, hsa-miR-373-3p, hsa-miR-6742-3p, hsa-miR-4704-3p, hsa-miR-7107-5p, hsa-miR-4488, hsa-miR-519d-3p, hsa-miR-512-3p,
hsa-miR-2355-3p, hsa-miR-4736, hsa-miR-4669, hsa-miR-7162-3p, hsa-miR-3164, hsa-miR-4714-3p, hsa-miR-16-5p, hsa-miR-6085, hsa-miR-10a-5p, hsa-miR-6849-3p, hsa-miR-302b-3p, hsa-miR-1915-5p, hsa-miR-1281, hsa-miR-4519, hsa-miR-4486, hsa-miR-8062, hsa-miR-4290, hsa-miR-3663-5p, hsa-miR-6761-5p, hsa-miR-7854-3p, hsa-miR-6836-5p, hsa-miR-5699-5p, hsa-miR-302a-3p, hsa-miR-3173-5p, hsa-miR-328-3p,
hsa-miR-1260a, hsa-miR-6783-3p, hsa-miR-4251, hsa-miR-203b-3p, hsa-miR-200a-3p, hsa-miR-6512-3p, hsa-miR-650, hsa-miR-6129, hsa-miR-497-5p, hsa-miR-4438, hsa-miR-764, hsa-miR-6829-3p, hsa-let-7a-5p, hsa-miR-6515-3p, hsa-miR-877-3p, hsa-miR-2276-3p, hsa-miR-6884-5p, hsa-miR-6840-3p, hsa-miR-30d-5p, hsa-miR-374a-3p, hsa-miR-3157-3p, hsa-miR-3612, hsa-miR-3144-5p, hsa-miR-4763-3p, hsa-miR-6732-3p,
hsa-miR-34a-5p, hsa-miR-4676-5p, hsa-miR-30c-5p, hsa-miR-6516-3p, hsa-miR-6807-5p, hsa-miR-4668-5p, hsa-miR-381-5p, hsa-miR-628-5p, hsa-miR-8073, hsa-miR-502-5p, hsa-miR-6842-3p, hsa-miR-4697-5p, hsa-miR-6833-5p, hsa-miR-576-3p, hsa-miR-1257, hsa-miR-532-3p, hsa-miR-30c-1-3p, hsa-miR-3925-5p, hsa-miR-23b-5p, hsa-miR-6883-5p, hsa-miR-339-5p, hsa-miR-4781-3p, hsa-miR-124-3p, hsa-miR-1-3p, hsa-miR-188-5p,
hsa-miR-7106-5p, hsa-miR-4284, hsa-miR-615-3p, hsa-miR-1296-5p, hsa-miR-520h, hsa-miR-505-5p, hsa-miR-21-5p, hsa-miR-6866-5p, hsa-miR-4314, hsa-miR-6128, hsa-miR-1976, hsa-miR-3913-5p, hsa-miR-939-3p, hsa-miR-6848-3p, hsa-miR-4728-5p, hsa-miR-6130, hsa-miR-616-5p, hsa-miR-520e-3p, hsa-miR-3714, hsa-miR-18a-3p, hsa-miR-520c-3p, hsa-miR-302c-3p, hsa-miR-766-3p, hsa-miR-1234-3p, hsa-miR-940,
hsa-miR-1203, hsa-miR-6808-5p, hsa-miR-1303, hsa-miR-4505, hsa-miR-6504-3p, hsa-miR-1205, hsa-miR-1273h-5p, hsa-miR-4688, hsa-miR-6750-5p, hsa-miR-197-3p, hsa-miR-3529-3p, hsa-miR-4723-3p, hsa-miR-125a-3p, hsa-miR-555, hsa-miR-6852-5p, hsa-miR-1297, hsa-miR-5089-5p, hsa-miR-4458, hsa-let-7i-5p, hsa-miR-500b-3p, hsa-miR-92a-2-5p, hsa-miR-6838-5p, hsa-miR-328-5p, hsa-miR-589-3p, hsa-miR-4768-3p,
hsa-miR-218-2-3p, hsa-miR-302a-5p, hsa-miR-371b-5p, hsa-miR-4483, hsa-miR-6079, hsa-miR-195-5p, hsa-miR-4435, hsa-miR-134-5p, hsa-miR-6757-5p, hsa-miR-610, hsa-miR-9500, hsa-miR-31-3p, hsa-miR-188-3p, hsa-miR-520d-3p, hsa-miR-6828-5p, hsa-miR-6867-5p, hsa-miR-3689d, hsa-miR-6749-3p, hsa-miR-7155-3p, hsa-miR-4758-3p, hsa-miR-526b-3p, hsa-miR-548ah-5p, hsa-miR-93-5p, hsa-miR-186-3p, hsa-miR-34b-5p,
hsa-miR-3689c, hsa-let-7f-5p, hsa-miR-558, hsa-miR-7704, hsa-miR-141-3p, hsa-miR-4430, hsa-miR-383-3p, hsa-miR-17-3p, hsa-miR-200c-5p, hsa-miR-221-5p, hsa-miR-1224-3p, hsa-miR-302e, hsa-miR-193b-5p, hsa-miR-4755-3p, hsa-miR-7110-5p, hsa-miR-6770-5p, hsa-miR-4522, hsa-miR-6751-5p, hsa-miR-331-3p, hsa-miR-4258, hsa-miR-1207-5p, hsa-miR-6777-3p, hsa-let-7g-5p, hsa-miR-424-5p, hsa-miR-4329,
hsa-miR-605-3p, hsa-miR-6131, hsa-miR-20a-5p, hsa-miR-199a-5p, hsa-miR-149-5p, hsa-miR-4762-3p, hsa-miR-223-3p, hsa-miR-374a-5p, hsa-let-7d-5p, hsa-miR-887-5p, hsa-miR-6721-5p, hsa-miR-3614-5p, hsa-miR-1200, hsa-miR-5687, hsa-miR-3690, hsa-miR-498-5p, hsa-miR-3652, hsa-miR-4465, hsa-miR-3121-3p, hsa-miR-4701-5p, hsa-miR-3609, hsa-miR-483-5p, hsa-miR-6125, hsa-miR-6785-5p, hsa-miR-6893-5p,
hsa-miR-4468, hsa-miR-6858-3p, hsa-miR-4279, hsa-miR-520a-3p, hsa-miR-588, hsa-miR-6747-3p, hsa-miR-4646-5p, hsa-miR-331-5p, hsa-miR-744-5p, hsa-miR-6086, hsa-miR-30b-5p, hsa-miR-590-3p, hsa-miR-640, hsa-miR-500a-5p, hsa-miR-149-3p, hsa-miR-7160-5p, hsa-miR-6851-5p, hsa-miR-98-5p, hsa-miR-3152-3p, hsa-miR-2467-3p, hsa-miR-4662a-5p, hsa-miR-5189-3p, hsa-miR-8085, hsa-miR-3136-3p, hsa-miR-6797-5p,
hsa-miR-4735-5p, hsa-miR-219b-3p, hsa-miR-1915-3p, hsa-miR-377-5p, hsa-miR-6809-5p, hsa-miR-7976, hsa-miR-3123, hsa-miR-5571-5p, hsa-miR-450a-1-3p, hsa-miR-6803-5p, hsa-miR-6814-5p, hsa-miR-3657, hsa-miR-15b-5p, hsa-miR-6779-5p, hsa-miR-1298-3p, hsa-miR-320a-3p, hsa-miR-548ao-5p, hsa-miR-612, hsa-miR-5189-5p, hsa-miR-6829-5p, hsa-miR-6806-5p, hsa-miR-3190-3p, hsa-miR-8082, hsa-miR-4696, hsa-miR-3160-3p,
hsa-miR-6769b-5p, hsa-miR-3154, hsa-miR-4695-5p, hsa-miR-3187-3p, hsa-miR-26b-5p, hsa-miR-6088, hsa-miR-6501-3p, hsa-miR-3163, hsa-miR-3973, hsa-miR-4534, hsa-miR-150-5p, hsa-miR-6134, hsa-miR-449b-3p, hsa-miR-4454, hsa-miR-4308, hsa-miR-877-5p, hsa-miR-3934-5p, hsa-miR-4731-5p, hsa-miR-3124-3p, hsa-miR-6127, hsa-miR-23a-5p, hsa-miR-3672, hsa-miR-6842-5p, hsa-miR-4292, hsa-miR-6764-5p,
hsa-miR-766-5p, hsa-miR-95-5p, hsa-miR-4485-5p, hsa-miR-99a-3p, hsa-miR-486-3p, hsa-miR-6514-5p, hsa-miR-661, hsa-miR-7158-3p, hsa-miR-302d-3p, hsa-miR-7159-3p, hsa-miR-302f, hsa-miR-1827, hsa-miR-760, hsa-miR-4716-5p, hsa-miR-6513-3p, hsa-miR-3122, hsa-miR-3120-5p, hsa-miR-6837-3p, hsa-miR-106a-5p, hsa-miR-4756-5p, hsa-miR-185-3p, hsa-miR-504-5p, hsa-miR-550a-3p, hsa-miR-6513-5p, hsa-miR-4646-3p,
hsa-miR-6124, hsa-miR-8054, hsa-miR-619-5p, hsa-miR-765, hsa-miR-485-5p, hsa-miR-30e-5p, hsa-miR-6499-3p, hsa-miR-143-3p, hsa-miR-6841-3p, hsa-miR-6743-5p, hsa-miR-6780a-5p, hsa-miR-584-5p, hsa-miR-4678, hsa-miR-6822-5p, hsa-miR-412-3p, hsa-miR-4324, hsa-miR-3665, hsa-miR-138-2-3p, hsa-miR-654-5p, hsa-miR-3189-5p, hsa-miR-548n, hsa-miR-484, hsa-miR-204-3p, hsa-miR-1289, hsa-miR-136-3p,
hsa-miR-455-3p, hsa-miR-4254, hsa-miR-5193, hsa-miR-4294, hsa-miR-6791-3p, hsa-miR-4704-5p, hsa-miR-4510, hsa-miR-3929, hsa-miR-873-3p, hsa-miR-378a-5p, hsa-miR-199b-5p, hsa-miR-93-3p, hsa-miR-6846-5p, hsa-miR-6822-3p, hsa-miR-7151-3p, hsa-miR-1306-5p, hsa-miR-4446-5p, hsa-miR-769-3p, hsa-miR-4699-3p, hsa-miR-6769a-5p, hsa-miR-6888-3p, hsa-miR-6729-3p, hsa-miR-5787, hsa-miR-1910-5p, hsa-miR-106b-5p,
hsa-miR-1237-5p, hsa-miR-6866-3p, hsa-miR-3192-5p, hsa-miR-4722-5p, hsa-miR-6133, hsa-miR-146b-3p, hsa-miR-4303, hsa-miR-4478, hsa-miR-17-5p, hsa-miR-6788-5p, hsa-miR-6769b-3p, hsa-miR-3198, hsa-miR-665, hsa-miR-758-5p, hsa-miR-6729-5p, hsa-miR-6843-3p, hsa-miR-874-3p, hsa-miR-20b-5p, hsa-miR-1909-3p, hsa-miR-196a-3p, hsa-miR-4739, hsa-miR-1206, hsa-miR-1293, hsa-miR-515-5p, hsa-miR-296-5p,
hsa-miR-6780b-3p, hsa-miR-1260b, hsa-miR-24-3p, hsa-miR-519e-5p, hsa-miR-627-3p, hsa-miR-449c-5p, hsa-miR-3191-3p, hsa-miR-3664-5p, hsa-miR-362-5p, hsa-miR-4470, hsa-miR-4524a-3p, hsa-miR-7977, hsa-miR-3148, hsa-miR-7-5p, hsa-miR-26a-5p, hsa-miR-3692-3p, hsa-miR-6778-3p, hsa-miR-92a-3p, hsa-miR-423-5p, hsa-miR-338-5p, hsa-miR-6516-5p, hsa-miR-4753-3p, hsa-miR-4649-5p, hsa-miR-30a-5p, hsa-miR-520b-3p,
hsa-miR-508-5p, hsa-miR-520g-3p, hsa-miR-30b-3p, hsa-miR-4432, hsa-miR-623, hsa-miR-4641, hsa-miR-556-5p, hsa-miR-6752-5p, hsa-miR-3651, hsa-miR-3145-5p, hsa-miR-607, hsa-miR-5695, hsa-miR-451b, hsa-miR-4708-5p, hsa-miR-4524b-3p, hsa-miR-373-5p, hsa-miR-5589-5p, hsa-miR-6864-3p, hsa-miR-4500, hsa-let-7e-5p, hsa-miR-6081, hsa-miR-4722-3p, hsa-miR-4780, hsa-miR-548av-5p, hsa-miR-4257,
hsa-miR-6720-5p, hsa-miR-6511a-5p, hsa-miR-4491, hsa-miR-3118, hsa-miR-4770, hsa-miR-1910-3p, hsa-miR-4777-3p, hsa-miR-575, hsa-miR-6727-3p, hsa-miR-3689a-3p, hsa-miR-4309, hsa-miR-4668-3p, hsa-miR-6848-5p, hsa-miR-1183, hsa-miR-6731-5p, hsa-miR-6813-5p, hsa-miR-6835-5p, hsa-miR-4635, hsa-miR-1343-3p
